visceral motor neuron differentiation
Homo sapiens, Harmonizome dataset GO Biological Process Annotations 2015

The process in which neuroepithelial cells in the neural tube acquire specialized structural and/or functional features of visceral motor neurons. Visceral motor neurons innervate glandular targets and are responsible for transmission of motor impulses from the brain to the periphery. Differentiation includes the processes involved in commitment of a cell to a specific fate. (Gene Ontology, GO_0021524)

Link: http://amigo.geneontology.org/amigo/term/GO:0021524
Set type: biological process

Genes (3):
ISL1, ISL2, TBX20
